Guide to Pharmacology Chemical Ligands of Receptors
Organism: Homo sapiens
Source: Harmonizome
Chemical ligand-receptor interactions curated by experts

biperiden: CHRM1, CHRM2, CHRM3, CHRM4, CHRM5
indocyanine Green: SLCO1B1
  A benzoindole that has formula C43H47N2NaO6S2. (Chemical Entities of Biological Interest Ontology, CHEBI_31696)
galanin(1-10): GALR2
BIM 23059: SSTR2, SSTR3, SSTR5
pentanoic acid: FFAR2, FFAR3
  A straight-chain saturated fatty acid containing five carbon atoms. (Chemical Entities of Biological Interest Ontology, CHEBI_17418)
prednisolone: NR3C1, NR3C2
  A glucocorticoid that is prednisone in which the oxo group at position 11 has been reduced to the corresponding beta-hydroxy group. It is a drug metabolite of prednisone. (Chemical Entities of Biological Interest Ontology, CHEBI_8378)
prucalopride: HTR4
flurbiprofen: ASIC1, PTGS1, PTGS2
  A fluorobiphenyl that has formula C15H13FO2. (Chemical Entities of Biological Interest Ontology, CHEBI_5130)
deoxycholic acid: FPR1, GPBAR1
  A dihydroxy-5beta-cholanic acid that has formula C24H40O4. (Chemical Entities of Biological Interest Ontology, CHEBI_28834)
L-tryptophan: CASR, SLC36A1
  The L-enantiomer of tryptophan. (Chemical Entities of Biological Interest Ontology, CHEBI_16828)
Z-360: CCKBR
5-(6-chloro-2-hexyl-1H-indol-1-yl)-5-oxo-valeric acid: OXER1
BIM 23060: SSTR2, SSTR5
galanin(2-30) (human): GALR1, GALR2
(±)-adrenaline: ADRA2B, ADRA2C, ADRB1, ADRB3
cholic acid: GPBAR1
  A bile acid that is 5beta-cholan-24-oic acid bearing three alpha-hydroxy substituents at position 3, 7 and 12. (Chemical Entities of Biological Interest Ontology, CHEBI_16359)
naltrindole: OPRD1, OPRK1, OPRM1
  An isoquinoline that has formula C26H26N2O3. (Chemical Entities of Biological Interest Ontology, CHEBI_81528)
alendronate: FDPS
fexaramine: NR1H4
  A biphenyl that has formula C32H36N2O3. (Chemical Entities of Biological Interest Ontology, CHEBI_80003)
WIN 51 708: CHRM1, CHRM2, CHRM3, CHRM4
L-736380: CCKAR
cyclosporin A: FPR1, PPIA, SLC10A1, SLCO1B1, SLCO1B3
  A cyclic nonribosomal peptide of eleven amino acids; an immunosuppressant drug widely used in post-allogeneic organ transplant to reduce the activity of the patient's immune system, and therefore the risk of organ rejection. Also causes reversible inhibition of immunocompetent lymphocytes in the G0- and G1-phase of the cell cycle. (Chemical Entities of Biological Interest Ontology, CHEBI_4031)
E5700: FDFT1
mesoridazine: DRD2, HTR2A
roflumilast: PDE4B
dynorphin-(1-11): OPRD1, OPRK1, OPRM1
ABT-239: HRH1, HRH2, HRH3
BIM 23068: SSTR2, SSTR3, SSTR4
substance P-(4-11): TACR1
metiamide: HRH2
  An imidazole that has formula C9H16N4S2. (Chemical Entities of Biological Interest Ontology, CHEBI_6896)
